Organism: Canis lupus familiaris
Source: Gene Ontology annotations
Aspect: biological process
Evidence codes: IBA biological aspect of ancestor; IEA electronic annotation

Genes annotated directly (2):
- FABP9: involved in, IBA
- CPT1B (carnitine palmitoyltransferase 1B): involved in, IBA; IEA

Genes annotated directly: involved in, IEA (6):
APOE, CD36, CPT1A, CPT2, MFSD2A, UCP2

Further genes annotated to more specific terms (27):
SLC27A2 SLC27A5 PLA2G2C LOC119869278 ACE SLC27A6 RPS6KB1 PLA2G2E ABCD1 ABCD2 PLA2G12B PLA2G2F DRD4 SLC27A1 PLA2G5 PLA2G12A PLA2G10 PROCA1 ABCD4 DRD2 SLC27A4 PLA2G2D DRD3 PLA2G1B ABCD3
PLA2G3 NMUR2

GO term: long-chain fatty acid transport
The directed movement of a long-chain fatty acid into, out of or within a cell, or between cells, by means of some agent such as a transporter or pore. A long-chain fatty acid has an aliphatic tail containing 13 to 22 carbons.
Identifier: GO:0015909
Parent terms: is a fatty acid transport
Child terms with annotated genes: carnitine shuttle (1); long-chain fatty acid import into peroxisome (5); long-chain fatty acid import into cell (7); arachidonate transport (16)
